Organism: Rattus norvegicus (genes given as human orthologs)
Source: Harmonizome dataset MoTrPAC Rat Endurance Exercise Training
Set type: tissue sample
Association: gene-tissue sample association by differential expression of gene across tissue samples
Measurement: gene expression by RNA-seq

Low expression (1):
CILP

Gene set: t56-vastus-lateralis_male_1w
rat tissue sample identified by [tissue]_[sex]_[age in weeks] (Molecular Transducers of Physical Activity Consortium)
